# ketamine

Organism: Homo sapiens
Source: DrugCentral

Targets (11):
- GRIA1 (glutamate ionotropic receptor AMPA type subunit 1): opener; mechanism of action; ion channel
- GRIA2 (glutamate ionotropic receptor AMPA type subunit 2): opener; mechanism of action; ion channel
- GRIA3 (glutamate ionotropic receptor AMPA type subunit 3): opener; mechanism of action; ion channel
- GRIA4 (glutamate ionotropic receptor AMPA type subunit 4): opener; mechanism of action; ion channel
- GRIN1 (glutamate ionotropic receptor NMDA type subunit 1): blocker; mechanism of action; pKi 6.38; ion channel
- GRIN2A (glutamate ionotropic receptor NMDA type subunit 2A): blocker; mechanism of action; pKi 6.38; ion channel
- GRIN2B (glutamate ionotropic receptor NMDA type subunit 2B): blocker; mechanism of action; pKi 6.38; ion channel
- GRIN2C (glutamate ionotropic receptor NMDA type subunit 2C): blocker; mechanism of action; pKi 6.38; ion channel
- GRIN2D (glutamate ionotropic receptor NMDA type subunit 2D): blocker; mechanism of action; pKi 6.38; ion channel
- GRIN3A (glutamate ionotropic receptor NMDA type subunit 3A): blocker; mechanism of action; pKi 6.38; ion channel
- GRIN3B (glutamate ionotropic receptor NMDA type subunit 3B): blocker; mechanism of action; pKi 6.38; ion channel
